hlh-1 (Myoblast determination protein 1 homolog)
Caenorhabditis elegans, TransmiR v3, ChIP-seq

Level 1: binding at a predicted promoter (14):
cel-mir-239a cel-mir-246 cel-mir-51 cel-mir-249 cel-mir-231 cel-mir-50 cel-mir-1832a cel-mir-4806 cel-mir-82 cel-mir-52 cel-mir-4813 cel-mir-235 cel-mir-4929 cel-mir-58a
